Organism: Mus musculus
Source: Alliance of Genome Resources disease annotations
Evidence codes: IEA electronic annotation

Associated genes (1):
- Lama5 (laminin, alpha 5): implicated via orthology, IEA based on LAMA5 (Hsa)

Disease: bent bone dysplasia syndrome 2
A bone remodeling disease characterized by defects in both the axial and appendicular skeleton, with radiographic findings of undermineralized bone and a distinct angulation of the mid femoral shaft that has material basis incompound heterozygous mutation in the LAMA5 gene on chromosome 20q13.
Identifier: DOID:0060993
Synonyms: BBDS2
Parent terms: is a autosomal recessive disease; is a Bent Bone Dysplasia Syndrome
